# GOCC_POSTSYNAPTIC_EARLY_ENDOSOME

Organism: Mus musculus
Source: MSigDB 2026.2.Mm, GO cellular component

postsynaptic early endosome

Members (5):
Eea1, Snx27, Gripap1, Vps26b, Snx6

Exact source: GO:0098842
